Organism: Homo sapiens
Source: Harmonizome dataset GeneRIF Biological Term Annotations
Set type: biological term
Association: gene-biological term associations from literature-supported statements describing functions of genes
Measurement: association by literature curation

Genes (268):
CHFR, CSF1, SPINT1, RETN, EPCAM, ADA, PAEP, MUC16, MMP11, UCHL1, RPS6KB1, TP53, EGFR, SMAD7, BCL2, ZEB2, ABCB1, BAX, ANGPT1, ID1, MMP14, MAPK1, RBP4, RAB25, CCL2,
FCGR2B, ABCG2, ESR1, TGFB1, HGF, TNFRSF11B, CRP, RECK, WT1, MMP7, APBA2, PTGS2, AGT, BSG, ICAM1, PLAU, CDKN2A, GJA1, REG1A, MAN1B1, VASH2, CCL18, GC, WWOX, CLDN4,
IL15, HOTAIR, PCSK9, FCN2, TNFSF13B, ESR2, ANGPT2, AGER, HBA1, KRT20, MAPK14, ITPR3, TLR4, TWIST1, VCAN, LIPC, GREB1, MYC, HLA-G, IL6, HOXA9, IL17A, SPINT2, BST1, IL1RAP,
PDPN, IL10, NTRK1, MUC4, BRCA1, BRCA2, BIRC5, POSTN, ILK, IGF2BP3, DEFA3, ANXA1, S100A6, IL6R, CALD1, C1QBP, LDHA, DEFB103B, INHBA, CCN2, IL1B, TRIM28, PAX2, HBEGF, KLRD1,
TACR1, HIF1A, CHI3L1, MAPK3, CNDP1, SERPINF1, FASLG, FGFR2, XIAP, HP, CD80, ACE, IL33, TGFBR1, EPOR, MIF, IL1R2, CD44, MALAT1, HSPA1A, CCR1, TNFRSF1A, S100A4, RIPK2, OXTR,
HMGB1, PGK1, MMP27, FGF2, YWHAZ, HMOX1, GNRHR, ABCC11, MIR200B, LOXL1, F3, S100A12, NFKB1, PPARG, BNIP3, PON1, MUC2, SNAI1, TIMP1, AKR1B1, S100P, FOXP3, TRPV1, BRAF, ALOX15,
CASP1, CHGA, ARAP3, DEFA1, CTHRC1, LEP, CEACAM5, TGM2, SMAD2, MIR589, CDH1, FST, ITGAV, TAC1, PF4, NGF, AGR2, CDCP1, KLRC1, IFNG, DRD2, TGFB3, BDKRB2, TFPI, TNFSF10,
COL1A1, PLAT, ANGPTL1, IRX1, CCL5, CXCL8, ABCC4, LCN2, CTSA, CXCR4, KIF2C, S100A9, GSK3B, CSF1R, KAZALD1, FOS, TNF, CSF2, HAMP, CD274, ITGB1, FLT1, MGP, TWIST2, ITGA6,
AQP1, ITGA4, REG4, AFM, VCAM1, DPP4, IL18, CCND1, TLR2, GSTM1, CTNNB1, CXCL10, TNFRSF1B, GHRL, CMTM3, SMAD3, LGALS1, VTN, IL16, ANG, F2R, RHOA, HTRA1, MSLN, MIR30A,
COL18A1, NOS2, B2M, ZEB1, KLF3, TACSTD2, RELA, FN1, PARK7, CXCL1, MTAP, CXCL12, VEGFD, BAD, MMP9, EPO, CYP19A1, FGF23, ADIPOQ, TGFBR2, PTN, LOX, MAP3K8, VEGFA, TGFB2,
MIR195, TNFSF12, MIR497, SOD1, MMP2, AOC3, NPPB, ABCC2, MTDH, AQP3, BAK1, MET, HSPB1, ID3, SERPINE1, PAX8, TNNT2, GAP43

Gene set: peritoneal
